# acryloyl-CoA reductase (NADPH) activity

Organism: Pseudomonas aeruginosa PAO1
Source: Gene Ontology annotations
Aspect: molecular function
Evidence codes: IBA biological aspect of ancestor

Catalysis of the reaction: acryloyl-CoA + NADPH + H+ = propionyl-CoA + NADP+.

Genes annotated directly (1):
- PA1833 (oxidoreductase): enables, IBA

Identifier: GO:0043957
Synonyms: acrylyl-CoA reductase (NADPH) activity
Parent terms: is a oxidoreductase activity, acting on the CH-CH group of donors, NAD or NADP as acceptor
